Organism: Rattus norvegicus
Source: Alliance of Genome Resources disease annotations
Evidence codes: IEA electronic annotation

Associated genes (1):
- Mpz (myelin protein zero): implicated via orthology, IEA based on MPZ (Hsa), Mpz (Mmu)

Disease: Charcot-Marie-Tooth disease type 1B
A Charcot-Marie-Tooth disease type 1 that has material basis in heterozygous mutation in the gene encoding myelin protein zero (MPZ).
Identifier: DOID:0110152
Synonyms: Charcot-Marie-Tooth disease, autosomal dominant, with focally folded myelin sheaths, type 1B; Charcot-Marie-Tooth disease, demyelinating, type 1B; Charcot-Marie-Tooth disease, slow nerve conduction type, linked to Duffy; Charcot-Marie-Tooth disease, type 1B, with focally folded myelin sheaths; Charcot-Marie-Tooth disease, type IB; Charcot Marie Tooth neuropathy, type 1B
Parent terms: is a Charcot-Marie-Tooth disease type 1; is a autosomal dominant disease
